GO term: multicellular organismal-level water homeostasis
Species: Mus musculus
Database: Gene Ontology annotations
Description: A chemical homeostatic process involved in the maintenance of a steady state level of water within extracellular body fluids, such as blood, xylem or phloem, of a multicellular organism. This is distinct from maintenance of cellular homeostasis, which occurs within a cell.
Identifier: GO:0050891
Synonyms: multicellular organismal water homeostasis
Parent terms: is a regulation of body fluid levels; is a multicellular organismal-level chemical homeostasis
Child terms with annotated genes: renal water homeostasis (20)
Aspect: biological process
Evidence codes: IDA direct assay; IEA electronic annotation; IGI genetic interaction; IMP mutant phenotype; ISO sequence orthology; ISS sequence or structural similarity

Genes annotated directly (9):
- Aqp1 (aquaporin 1): acts upstream of or within, IMP PMID:12034763 | involved in, IEA
- Aqp4 (aquaporin 4): acts upstream of or within, IMP PMID:12034763 | involved in, IDA PMID:27751903
- Avp (arginine vasopressin): involved in, ISO; IEA
- Bpifa5 (BPI fold containing family A, member 5): involved in, ISO
- Ext1 (exostosin glycosyltransferase 1): acts upstream of or within, IGI with Ext2 PMID:31365577
- Ext2 (exostosin glycosyltransferase 2): acts upstream of or within, IGI with Ext1 PMID:31365577
- Scnn1b (sodium channel, nonvoltage-gated 1 beta): acts upstream of or within, IMP (part of multicellular organism growth) PMID:28567665 | involved in, ISS; IEA; ISO
- Trpv4 (transient receptor potential cation channel, subfamily V, member 4): involved in, ISO; IEA
- Umod (uromodulin): acts upstream of or within, IMP PMID:29357410

Genes annotated directly: involved in, ISS; IEA; ISO (4):
Bpifa1, Cftr, Scnn1a, Scnn1g

Further genes annotated to more specific terms (16):
Aqp2 Aqp7 Wfs1 Sctr Aqp6 Hyal2 Has2 Mllt6 Akr1b1 Atp6v1b1 Nfat5 Aqp3 Adcy6 Akap11 Ctns Avpr2
